Organism: Homo sapiens
Source: DISEASES (Jensen lab), knowledge channel; confidence from 1 to 5

Genes annotated directly: confidence 5, MedlinePlus (9):
HMBS, FECH, ALAD, CPOX, HFE, UROS, ALAS2, UROD, PPOX

Term: porphyria
An inherited metabolic disorder that involves certain enzymes in the heme bio-synthetic pathway resulting in the overproduction and accumulation of the porphyrins.
Identifier: DOID:13268
Synonyms: disorder of porphyrin and hem metabolism; disorder of porphyrin metabolism; hematoporphyria; porphyrias; porphyrin disorder; porphyrin disorders
Parent terms: is a inherited metabolic disorder
